Organism: Homo sapiens
Source: Human Phenotype Ontology gene annotations

Genes with this phenotype in their diseases (86):
- TNXB (tenascin XB): Classical-like Ehlers-Danlos syndrome type 1 (ORPHA:230839, frequent)
- BAZ1B (bromodomain adjacent to zinc finger domain 1B): Williams syndrome (ORPHA:904, frequent)
- GDF5 (growth differentiation factor 5): brachydactyly type A2 (OMIM:112600)
- ITCH (itchy E3 ubiquitin protein ligase): syndromic multisystem autoimmune disease due to ITCH deficiency (OMIM:613385, 1/1)
- USP7 (ubiquitin specific peptidase 7): Hao-Fountain syndrome due to USP7 mutation (OMIM:616863, 1/7)
- FHL1 (four and a half LIM domains 1): Uruguay faciocardiomusculoskeletal syndrome (OMIM:300280, 3/3)
- TCF12 (transcription factor 12): TCF12-related craniosynostosis (OMIM:615314, 7/72)
- MLXIPL (MLX interacting protein like): Williams-Beuren syndrome (OMIM:194050, frequent)
- LIMK1 (LIM domain kinase 1): Williams syndrome (ORPHA:904, frequent)
- MYH3 (myosin heavy chain 3): distal arthrogryposis type 2B3 (OMIM:618436)
- GTF2IRD1 (GTF2I repeat domain containing 1): Williams syndrome (ORPHA:904, frequent)
- EIF4H (eukaryotic translation initiation factor 4H): Williams syndrome (ORPHA:904, frequent)
- B3GALT6 (beta-1,3-galactosyltransferase 6): spondyloepimetaphyseal dysplasia with joint laxity, type 1, with or without fractures (OMIM:271640); B3GALT6-related spondylodysplastic Ehlers-Danlos syndrome (ORPHA:536467, frequent)
- YY1 (YY1 transcription factor): Gabriele-de Vries syndrome (ORPHA:506358, occasional); Gabriele de Vries syndrome (OMIM:617557, 1/7)
- HEATR3 (HEAT repeat containing 3): Diamond-Blackfan anemia 21 (OMIM:620072, 2/6)
- B3GAT3 (beta-1,3-glucuronyltransferase 3): Larsen-like syndrome, B3GAT3 type (OMIM:245600, 9/12)
- DNAJC30 (DnaJ heat shock protein family (Hsp40) member C30): Williams syndrome (ORPHA:904, frequent)
- NCF1 (neutrophil cytosolic factor 1): Williams syndrome (ORPHA:904, frequent)
- ERF (ETS2 repressor factor): Chitayat syndrome (OMIM:617180, 5/5)
- ATL3 (atlastin GTPase 3): neuropathy, hereditary sensory, type 1F (OMIM:615632, 6/7)
- KDM5A (lysine demethylase 5A): El Hayek-Chahrour neurodevelopmental disorder (OMIM:620820, 1/9)
- ZFX (zinc finger protein X-linked): intellectual developmental disorder, X-linked, syndromic 37 (OMIM:301118, 4/18)
- USP9X (ubiquitin specific peptidase 9 X-linked): X-linked female restricted facial dysmorphism-short stature-choanal atresia-intellectual disability (ORPHA:480880, occasional)
- AEBP1 (AE binding protein 1): Ehlers-Danlos syndrome, classic-like, 2 (OMIM:618000, 5/5); Classical-like Ehlers-Danlos syndrome type 2 (ORPHA:536532, very frequent)
- NFIX (nuclear factor I X): Marshall-Smith syndrome (OMIM:602535, 1/2)
- NONO (non-POU domain containing octamer binding): intellectual developmental disorder, X-linked, syndromic 34 (OMIM:300967, 1/1); Macrocephaly-intellectual disability-left ventricular non compaction syndrome (ORPHA:466791, occasional)
- NUP107 (nucleoporin 107): Galloway-Mowat syndrome 7 (OMIM:618348, 1/5)
- TTI2 (TELO2 interacting protein 2): intellectual developmental disorder, autosomal recessive 39 (OMIM:615541, 1/3)
- BMPR1B (bone morphogenetic protein receptor type 1B): brachydactyly type A2 (OMIM:112600)
- EHMT1 (euchromatic histone lysine methyltransferase 1): Kleefstra syndrome 1 (OMIM:610253, 4/125)
- ACVR1 (activin A receptor type 1): Fibrodysplasia ossificans progressiva (ORPHA:337, occasional); fibrodysplasia ossificans progressiva (OMIM:135100, 1/1)
- TBL2 (transducin beta like 2): Williams syndrome (ORPHA:904, frequent)
- METTL27 (methyltransferase like 27): Williams syndrome (ORPHA:904, frequent)
- SF3B4 (splicing factor 3b subunit 4): Nager acrofacial dysostosis (OMIM:154400, 1/9)
- DONSON (DNA replication fork stabilization factor DONSON): Meier-Gorlin syndrome 10 (OMIM:621528, 1/1)
- MSL2 (MSL complex subunit 2): Karayol-Borroto-Haghshenas neurodevelopmental syndrome (OMIM:620985, 1/1)
- RBBP8 (RB binding protein 8, endonuclease): Jawad syndrome (OMIM:251255)
- FGFR2 (fibroblast growth factor receptor 2): Saethre-Chotzen syndrome (ORPHA:794, occasional); Saethre-Chotzen syndrome (OMIM:101400)
- STX1A (syntaxin 1A): Williams syndrome (ORPHA:904, frequent)
- COL1A1 (collagen type I alpha 1 chain): Ehlers-Danlos syndrome, arthrochalasia type (OMIM:130060, 1/1); Arthrochalasia Ehlers-Danlos syndrome (ORPHA:1899, occasional)
- ZNF668 (zinc finger protein 668): neurodevelopmental disorder with poor growth, large ears, and dysmorphic facies (OMIM:620194, 2/3)
- HOXD13 (homeobox D13): Brachydactyly-syndactyly, Zhao type (ORPHA:93409, frequent)
- SLC29A3 (solute carrier family 29 member 3): H syndrome (OMIM:602782, 7/8); H syndrome (ORPHA:168569, occasional)
- SCAF4 (SR-related CTD associated factor 4): Fliedner-Zweier syndrome (OMIM:620511, 1/9)
- CHST3 (carbohydrate sulfotransferase 3): Larsen-like syndrome, B3GAT3 type (OMIM:245600, 9/12)
- ATP6V1B2 (ATPase H+ transporting V1 subunit B2): Zimmermann-Laband syndrome (ORPHA:3473, occasional)
- VPS37D (VPS37D subunit of ESCRT-I): Williams syndrome (ORPHA:904, frequent)
- H4C9 (H4 clustered histone 9): Tessadori-Van Haaften neurodevelopmental syndrome 4 (OMIM:619951, 1/3)
- DYRK1A (dual specificity tyrosine phosphorylation regulated kinase 1A): DYRK1A-related intellectual disability syndrome due to 21q22.13q22.2 microdeletion (ORPHA:268261, occasional); DYRK1A-related intellectual disability syndrome (OMIM:614104)
- GTF2I (general transcription factor IIi): Williams syndrome (ORPHA:904, frequent)
- PRDM5 (PR/SET domain 5): Brittle cornea syndrome (ORPHA:90354, occasional)
- FGFR3 (fibroblast growth factor receptor 3): Saethre-Chotzen syndrome (ORPHA:794, occasional)
- FKBP6 (FKBP prolyl isomerase family member 6 (inactive)): Williams syndrome (ORPHA:904, frequent)
- ZNF469 (zinc finger protein 469): Brittle cornea syndrome (ORPHA:90354, occasional)
- RFC2 (replication factor C subunit 2): Williams syndrome (ORPHA:904, frequent)
- SPTAN1 (spectrin alpha, non-erythrocytic 1): neuronopathy, distal hereditary motor, autosomal dominant 11 (OMIM:620528, 3/3)
- TP63 (tumor protein p63): limb-mammary syndrome (OMIM:603543)
- GNPNAT1 (glucosamine-phosphate N-acetyltransferase 1): rhizomelic dysplasia, Ain-Naz type (OMIM:619598, 1/1)
- CDKL5 (cyclin dependent kinase like 5): CDKL5-deficiency disorder (ORPHA:505652, occasional)
- PSMB8 (proteasome 20S subunit beta 8): proteasome-associated autoinflammatory syndrome 1 (OMIM:256040, 2/12)
- HOXA13 (homeobox A13): hand-foot-genital syndrome (OMIM:140000, 2/2)
- SRY (sex determining region Y): 45,X/46,XY mixed gonadal dysgenesis (ORPHA:1772, occasional)
- GBA1 (glucosylceramidase beta 1): Gaucher disease-ophthalmoplegia-cardiovascular calcification syndrome (ORPHA:2072, occasional)
- CLIP2 (CAP-Gly domain containing linker protein 2): Williams syndrome (ORPHA:904, frequent)
- PYCR1 (pyrroline-5-carboxylate reductase 1): autosomal recessive cutis laxa type 2B (OMIM:612940, 1/1)
- ALPK3 (alpha kinase 3): cardiomyopathy, familial hypertrophic 27 (OMIM:618052, 1/1)
- ZEB2 (zinc finger E-box binding homeobox 2): Mowat-Wilson syndrome due to monosomy 2q22 (ORPHA:261537, occasional); Mowat-Wilson syndrome due to a ZEB2 point mutation (ORPHA:261552, occasional)
- BUD23 (BUD23 rRNA methyltransferase and ribosome maturation factor): Williams syndrome (ORPHA:904, frequent)
- SMARCA2 (SWI/SNF related BAF chromatin remodeling complex subunit ATPase 2): intellectual disability-sparse hair-brachydactyly syndrome (OMIM:601358, 1/3)
- COL1A2 (collagen type I alpha 2 chain): Cardiac-valvular Ehlers-Danlos syndrome (ORPHA:230851, frequent); Ehlers-Danlos syndrome, arthrochalasia type, 2 (OMIM:617821); Arthrochalasia Ehlers-Danlos syndrome (ORPHA:1899, occasional)
- KCNN3 (potassium calcium-activated channel subfamily N member 3): Zimmermann-Laband syndrome (ORPHA:3473, occasional)
- AKT1 (AKT serine/threonine kinase 1): Proteus syndrome (ORPHA:744, occasional)
- TMEM270 (transmembrane protein 270): Williams syndrome (ORPHA:904, frequent)
- ERMARD (ER membrane associated RNA degradation): 6q terminal deletion syndrome (ORPHA:75857, occasional)
- CWC27 (CWC27 spliceosome associated cyclophilin): metaphyseal chondrodysplasia-retinitis pigmentosa syndrome (OMIM:250410, 1/10); Brachydactyly-short stature-retinitis pigmentosa syndrome (ORPHA:166035, occasional)
- KCNH1 (potassium voltage-gated channel subfamily H member 1): Zimmermann-Laband syndrome (ORPHA:3473, occasional)
- PCDHGC4 (protocadherin gamma subfamily C, 4): neurodevelopmental disorder with poor growth and skeletal anomalies (OMIM:619880, 1/19)
- SOX9 (SRY-box transcription factor 9): campomelic dysplasia (OMIM:114290, 1/5)
- BMP2 (bone morphogenetic protein 2): brachydactyly type A2 (OMIM:112600)
- GTF2IRD2 (GTF2I repeat domain containing 2): Williams syndrome (ORPHA:904, frequent)
- TWIST1 (twist family bHLH transcription factor 1): Saethre-Chotzen syndrome (ORPHA:794, occasional); Saethre-Chotzen syndrome (OMIM:101400); Robinow-Sorauf syndrome (OMIM:180750, 2/2)
- ZMIZ1 (zinc finger MIZ-type containing 1): neurodevelopmental disorder with dysmorphic facies and distal skeletal anomalies (OMIM:618659)
- SLC16A2 (solute carrier family 16 member 2): Allan-Herndon-Dudley syndrome (OMIM:300523)
- SCARF2 (scavenger receptor class F member 2): van den Ende-Gupta syndrome (OMIM:600920, 2/2); Van den Ende-Gupta syndrome (ORPHA:2460, frequent)
- ELN (elastin): Williams syndrome (ORPHA:904, frequent); Williams-Beuren syndrome (OMIM:194050, frequent)
- IL11RA (interleukin 11 receptor subunit alpha): craniosynostosis and dental anomalies (OMIM:614188, 4/4)

Phenotype: Hallux valgus
Lateral deviation of the great toe (i.e., in the direction of the little toe).
Identifier: HP:0001822
Synonyms: Bunion; Lateral deviation of great toe; Lateral deviation of halluces
Parent terms: is a Deviation of the hallux
